Organism: Homo sapiens
Source: MSigDB 2026.2.Hs, GO biological process

Members (18):
ADH4, ADH5, AGXT, AGXT2, AKR1A1, ALDH1A1, ALDH1A2, ALDH1A3, ALDH1B1, ALDH2, ALDH3B1, ESD, GATD1, HAGH, HOGA1, PARK7, PDXP, PNKD

Set: GOBP_ALDEHYDE_CATABOLIC_PROCESS
aldehyde catabolic process
Exact source: GO:0046185
